# pyruvate decarboxylation to acetyl-CoA

Organism: Gallus gallus
Source: Gene Ontology annotations
Aspect: biological process
Evidence codes: IBA biological aspect of ancestor; IEA electronic annotation

The chemical reactions and pathways resulting in the formation of acetyl-CoA from pyruvate.  In most organisms, this pathway links glycolysis to the TCA cycle, by a series of three reactions carried out by a multisubunit complex called the 'pyruvate dehydrogenase complex', even though pyruvate dehydrogenase activity describes only one of those reactions. The combination of the three reactions can be summarized as: pyruvate + coenzyme A + NAD+ -> acetyl-CoA + CO2 + NADH.

Genes annotated directly (5):
- PDHX (pyruvate dehydrogenase complex component X): involved in, IEA
- DLAT (dihydrolipoamide S-acetyltransferase): involved in, IEA; IBA
- PDHB (pyruvate dehydrogenase (lipoamide) beta): involved in, IEA; IBA
- DLD (dihydrolipoamide dehydrogenase): involved in, IEA
- PDHA2 (pyruvate dehydrogenase (lipoamide) alpha 2): involved in, IEA; IBA

Identifier: GO:0006086
Synonyms: acetyl-CoA anabolism from pyruvate; acetyl-CoA biosynthetic process from pyruvate; acetyl-CoA formation from pyruvate; acetyl-CoA synthesis from pyruvate; oxidative decarboxylation of pyruvate; pyruvate dehydrogenase pathway
Parent terms: is a acetyl-CoA biosynthetic process; is a pyruvate metabolic process; part of aerobic respiration
